Disease: autosomal dominant progressive external ophthalmoplegia with mitochondrial DNA deletions 4
Species: Homo sapiens
Database: Rat Genome Database disease ontology annotations
Description: A chronic progressive external ophthalmoplegia that has material basis in heterozygous mutation in the POLG2 gene on chromosome 17q23.3.
Identifier: DOID:0111525
Synonyms: PEOA4; progressive external ophthalmoplegia, autosomal dominant 4
Parent terms: is a autosomal dominant disease; is a chronic progressive external ophthalmoplegia
Evidence codes: EXP inferred from experiment; IAGP association of genotype and phenotype

Genes annotated directly (1):
- POLG2 (DNA polymerase gamma 2, accessory subunit): EXP from CTD; IAGP from OMIM; IAGP from ClinVar PMID:25741868
